intellectual disability and myopathy syndrome
Homo sapiens, Alliance of Genome Resources disease annotations

A syndrome characterized by global developmental delay with mildly impaired intellectual development, hypotonia, muscle weakness and fatigue, and abnormalities in brain white matter that has material basis in homozygous or compound heterozygous mutation in the ABCC9 gene on chromosome 12p12.

Identifier: DOID:0070600
Synonyms: ABCC9-related intellectual disability and myopathy; AIMS; IDMYS
Parent terms: is a intellectual disability; is a syndrome; is a Leukoencephalopathies; is a Muscle Hypotonia
Evidence codes: IAGP association of genotype and phenotype

Associated genes (1):
- ABCC9 (ATP binding cassette subfamily C member 9): implicated, IAGP
